AUUGCAC
Homo sapiens, miEAA, miRBase Seed family mature

microRNAs (6):
hsa-miR-92b-3p, hsa-miR-25-3p, hsa-miR-32-5p, hsa-miR-92a-3p, hsa-miR-367-3p, hsa-miR-363-3p
